negative regulation of oligodendrocyte differentiation (GO:0048715)
Rattus norvegicus, miEAA, GO Annotations indirect mature

microRNAs (3):
rno-miR-34a-5p, rno-miR-200a-3p, rno-miR-34a-3p
